PMC10015890-ADVS-10-2204177-s003.xlsx-PvsG Down-34 DEGs
Homo sapiens, Enrichr library Rummagene signatures

Study: PMC10015890
Set type: gene sets mined from supplementary tables of open-access papers
Resource: https://rummagene.com/

Labelled down (48):
- GGCT (gamma-glutamylcyclotransferase)
- H4C14 (H4 clustered histone 14)
- H4C13 (H4 clustered histone 13)
- H4C1 (H4 clustered histone 1)
- DUSP5 (dual specificity phosphatase 5)
- PTTG3P (pituitary tumor-transforming 3, pseudogene)
- CMC1 (C-X9-C motif containing 1)
- PTTG1 (PTTG1 regulator of sister chromatid separation, securin)
- H4C5 (H4 clustered histone 5)
- KNSTRN (kinetochore localized astrin (SPAG5) binding protein)
- H4C12 (H4 clustered histone 12)
- CLIC4 (CLIC family member 4)
- IMMP1L (inner mitochondrial membrane peptidase subunit 1)
- BLVRA (biliverdin reductase A)
- PXMP2 (peroxisomal membrane protein 2)
- SMCO4 (single-pass membrane protein with coiled-coil domains 4)
- RBBP7 (RB binding protein 7, chromatin remodeling factor)
- H4C15 (H4 clustered histone 15)
- CMC2 (C-X9-C motif containing 2)
- LSM5 (LSM5 homolog, U6 small nuclear RNA and mRNA degradation associated)
- ISCA2 (iron-sulfur cluster assembly 2)
- H4C8 (H4 clustered histone 8)
- H2AZ2 (H2A.Z variant histone 2)
- H2AZ1 (H2A.Z variant histone 1)
- STMN1 (stathmin 1)
- MPC2 (mitochondrial pyruvate carrier 2)
- GEMIN2 (gem nuclear organelle associated protein 2)
- EXOSC8 (exosome component 8)
- H4C11 (H4 clustered histone 11)
- H4C9 (H4 clustered histone 9)
- CKS2 (CDC28 protein kinase regulatory subunit 2)
- H4C6 (H4 clustered histone 6)
- NR2F2 (nuclear receptor subfamily 2 group F member 2)
- UBE2C (ubiquitin conjugating enzyme E2 C)
- H4C4 (H4 clustered histone 4)
- COX17 (cytochrome c oxidase copper chaperone COX17)
- H4C3 (H4 clustered histone 3)
- EXOSC9 (exosome component 9)
- H4C2 (H4 clustered histone 2)
- CKLF (chemokine like factor)
- BTG3 (BTG anti-proliferation factor 3)
- HINT2 (histidine triad nucleotide binding protein 2)
- RDX (radixin)
- H4C16 (H4 histone 16)
- UBE2T (ubiquitin conjugating enzyme E2 T)
- PTTG2 (pituitary tumor-transforming 2)
- UNG (uracil DNA glycosylase)
- TMEM14A (transmembrane protein 14A)
